Organism: Homo sapiens
Source: Enrichr library lncHUB lncRNA Co-Expression
Set type: genes whose expression correlates most with the named gene across public RNA-seq samples
Resource: https://amp.pharm.mssm.edu/lnchub/

Genes (100):
GRIK4, DNAJC18, PCDHGC4, GRID2, PCDHGA8, FAM168A, PCDHGC5, SYT11, PDZD4, GRIA4, SLAIN1, PCDHGB4, NRCAM, CACNG2, NIM1K, ASIC1, SOX2, PCDHGB7, GRIA3, LRRTM3, AMER2, CLASP2, RFTN2, ASTN1, ADAM22,
MAP2, DENND5A, ADGRL3, QKI, PCDHGA12, PCDHGA10, SHC3, GPM6A, PCDHGA11, GALNT13, KCNJ10, PHYHIPL, NLGN2, ADGRB3, CRMP1, FEZ1, NRXN2, SEZ6L, FAM181B, JAKMIP2, LHFPL4, PCDHGA3, TNR, PCDHGB6, SCD5,
HEY1, LRRTM2, RASSF2, APC2, MMD2, CADM2, FAM219A, PCDHGB5, PCDHGB1, RAP2A, FXYD6, LHFPL3, PCDHGA9, NLGN3, PCYT1B, TCF4, PCDHGA4, ZDHHC22, LRRC4C, PCDHGA5, PCDHGA2, CDH10, PCDHGC3, TRIM67, PCDHGA6,
ATCAY, MARCKS, GAREM2, DSCAM, VXN, APC, SNTG1, MTSS2, MTCL3, PCDHGB3, NCAM1, ZEB1, RND2, CSPG5, GRIK2, TRIM9, PCDHGA7, LSAMP, TCF12, PCDHGA1, TMOD2, PCDHGB2, NRXN1, BAALC, DNER

Set: LINC01415
